Organism: Homo sapiens
Source: Gene Ontology annotations
Aspect: cellular component
Evidence codes: IBA biological aspect of ancestor; IDA direct assay; IPI physical interaction

Genes annotated directly (9):
- EXT1 (exostosin glycosyltransferase 1): part of, IPI PMID:36593275
- HAS1 (hyaluronan synthase 1): part of, IPI PMID:25795779
- UGT3A1 (UDP glycosyltransferase family 3 member A1): part of, IDA PMID:22621930; IBA
- HAS3 (hyaluronan synthase 3): part of, IPI PMID:25795779
- HAS2 (hyaluronan synthase 2): part of, IPI PMID:25795779
- EXT2 (exostosin glycosyltransferase 2): part of, IDA PMID:12907669; IPI PMID:36593275
- ALG14 (ALG14 UDP-N-acetylglucosaminyltransferase subunit): part of, IDA PMID:36200043; IBA
- ALG13 (ALG13 UDP-N-acetylglucosaminyltransferase subunit): part of, IDA PMID:36200043
- UGT3A2 (UDP glycosyltransferase family 3 member A2): part of, IBA

Shown not to apply (1):
- ALG13 : part of, IDA PMID:36200043

GO term: UDP-N-acetylglucosamine transferase complex
A multienzyme, heterooligomeric complex involved in dolichyl-linked oligosaccharide synthesis. In yeast the complex is composed of Alg7p, which catalyzes the first step (GlcNAc1-PP-Dol from dolichol-phosphate and UDP-GlcNAc), and Alg13p plus Alg14p, the catalytic and anchoring subunits respectively, which together catalyze the second step (GlcNAc2-PP-dolichol from GlcNAc1-PP-Dol and UDP-GlcNAc) of dolichyl-linked oligosaccharide synthesis.
Identifier: GO:0043541
Parent terms: is a transferase complex, transferring phosphorus-containing groups; is a membrane protein complex; is a endoplasmic reticulum protein-containing complex; part of endoplasmic reticulum membrane
